Pathway: retinoate biosynthesis I
Species: Homo sapiens
Database: Biocyc, Enrichment Map gene sets
Identifier: PWY-6872

Genes (8):
ALDH1A1, ALDH1A2, ALDH1A3, RBP1, RBP4, RBP5, RDH16, SDR16C5
